Gene set: Brain - Spinal Cord (Cervical C-1) Male 20-29
Species: Homo sapiens
Database: Enrichr library GTEx Tissues V8 2023
Set type: genes expressed above or below average in a tissue or tissue sample
Resource: https://gtexportal.org/home/

Up-regulated or higher (100):
- PPEF1 (protein phosphatase with EF-hand domain 1)
- FEZ1 (fasciculation and elongation protein zeta 1)
- ZCCHC17 (zinc finger CCHC-type containing 17)
- DNAH17 (dynein axonemal heavy chain 17)
- CNP (2',3'-cyclic nucleotide 3' phosphodiesterase)
- SEC14L5 (SEC14 like lipid binding 5)
- PRLH (prolactin releasing hormone)
- NBPF1 (NBPF member 1)
- GPR37 (G protein-coupled receptor 37)
- UGT8 (UDP glycosyltransferase 8)
- BACE1 (beta-secretase 1)
- RNF13 (ring finger protein 13)
- DBNDD2 (dysbindin domain containing 2)
- FMNL2 (formin like 2)
- TF (transferrin)
- SYNJ2 (synaptojanin 2)
- CARNS1 (carnosine synthase 1)
- TTYH2 (tweety family member 2)
- MAP6D1 (MAP6 domain containing 1)
- CTNNA3 (catenin alpha 3)
- DPY19L1 (dpy-19 like C-mannosyltransferase 1)
- GJC2 (gap junction protein gamma 2)
- PAQR4 (progestin and adipoQ receptor family member 4)
- MAG (myelin associated glycoprotein)
- CNTN2 (contactin 2)
- MVB12B (multivesicular body subunit 12B)
- HMSD (histocompatibility minor serpin domain containing)
- SLC44A1 (solute carrier family 44 member 1)
- GPR62 (G protein-coupled receptor 62)
- RAPGEF5 (Rap guanine nucleotide exchange factor 5)
- CA14 (carbonic anhydrase 14)
- TNFRSF21 (TNF receptor superfamily member 21)
- MOSPD2 (motile sperm domain containing 2)
- MOB3B (MOB kinase activator 3B)
- ROM1 (retinal outer segment membrane protein 1)
- EDIL3 (EGF like and discoidin domains 3)
- PCSK6 (proprotein convertase subtilisin/kexin type 6)
- KCNJ10 (potassium inwardly rectifying channel subfamily J member 10)
- CNDP1 (carnosine dipeptidase 1)
- FNTB (farnesyltransferase, CAAX box, subunit beta)
- IQCJ-SCHIP1 (IQCJ-SCHIP1 readthrough)
- TMEM151A (transmembrane protein 151A)
- CMTM5 (CKLF like MARVEL transmembrane domain containing 5)
- PMP2 (peripheral myelin protein 2)
- ENPP2 (ectonucleotide pyrophosphatase/phosphodiesterase 2)
- CHADL (chondroadherin like)
- PLEKHB1 (pleckstrin homology domain containing B1)
- NKX6-2 (NK6 homeobox 2)
- SEMA4D (semaphorin 4D)
- HAPLN2 (hyaluronan and proteoglycan link protein 2)
- AGPAT4 (1-acylglycerol-3-phosphate O-acyltransferase 4)
- PACS2 (phosphofurin acidic cluster sorting protein 2)
- CNTNAP4 (contactin associated protein family member 4)
- CCNE2 (cyclin E2)
- NKX2-2 (NK2 homeobox 2)
- CLDND1 (claudin domain containing 1)
- DPYSL5 (dihydropyrimidinase like 5)
- MMD2 (monocyte to macrophage differentiation associated 2)
- PEA15 (proliferation and apoptosis adaptor protein 15)
- SLC6A5 (solute carrier family 6 member 5)
- TRAK2 (trafficking kinesin protein 2)
- SLAIN1 (SLAIN family member 1)
- LRRC63 (leucine rich repeat containing 63)
- GPM6B (glycoprotein M6B)
- RASSF2 (Ras association domain family member 2)
- MTMR10 (myotubularin related protein 10)
- NKAIN2 (sodium/potassium transporting ATPase interacting 2)
- PAQR8 (progestin and adipoQ receptor family member 8)
- TMEM144 (transmembrane protein 144)
- TUBA1A (tubulin alpha 1a)
- MOG (myelin oligodendrocyte glycoprotein)
- DTNB (dystrobrevin beta)
- SIRT2 (sirtuin 2)
- ANLN (anillin, actin binding protein)
- OR5J2 (olfactory receptor family 5 subfamily J member 2)
- GFAP (glial fibrillary acidic protein)
- APLNR (apelin receptor)
- CDK18 (cyclin dependent kinase 18)
- ENPP6 (ectonucleotide pyrophosphatase/phosphodiesterase 6)
- FA2H (fatty acid 2-hydroxylase)
- MBP (myelin basic protein)
- TBC1D12 (TBC1 domain family member 12)
- FGFR2 (fibroblast growth factor receptor 2)
- ERMN (ermin)
- GPR151 (G protein-coupled receptor 151)
- PLP1 (proteolipid protein 1)
- SPOCK3 (SPARC (osteonectin), cwcv and kazal like domains proteoglycan 3)
- ABCA2 (ATP binding cassette subfamily A member 2)
- ZNF488 (zinc finger protein 488)
- TMEM278 (transmembrane protein 278)
- S100B (S100 calcium binding protein B)
- LHPP (phospholysine phosphohistidine inorganic pyrophosphate phosphatase)
- NIPA1 (NIPA magnesium transporter 1)
- PRRG1 (proline rich and Gla domain 1)
- MARCKSL1 (MARCKS like 1)
- APLP1 (amyloid beta precursor like protein 1)
- MOBP (myelin associated oligodendrocyte basic protein)
- LANCL1 (LanC like glutathione S-transferase 1)
- ST18 (ST18 C2H2C-type zinc finger transcription factor)
- KLK6 (kallikrein related peptidase 6)
